Organism: Mus musculus (genes given as human orthologs)
Source: Harmonizome dataset MPO Gene-Phenotype Associations
Set type: phenotype
Association: gene-phenotype associations from phenotyping studies of knockout mice
Measurement: association by various assays depending on phenotype

Genes (33):
- AGTPBP1 (ATP/GTP binding carboxypeptidase 1)
- AK8 (adenylate kinase 8)
- AKT3 (AKT serine/threonine kinase 3)
- ARL4D (ARF like GTPase 4D)
- ARL6 (ARF like GTPase 6)
- BBS1 (Bardet-Biedl syndrome 1)
- BBS2 (Bardet-Biedl syndrome 2)
- BBS4 (Bardet-Biedl syndrome 4)
- BDNF (brain derived neurotrophic factor)
- CD81 (CD81 molecule)
- CDK5RAP2 (CDK5 regulatory subunit associated protein 2)
- CHD7 (chromodomain helicase DNA binding protein 7)
- CLCN3 (Cl-/H+ antiporter 3)
- CPLX2 (complexin 2)
- DUSP3 (dual specificity phosphatase 3)
- EFHC1 (EF-hand domain containing 1)
- FOXG1 (forkhead box G1)
- HSF2 (heat shock transcription factor 2)
- KCNA1 (potassium voltage-gated channel subfamily A member 1)
- LRRTM1 (leucine rich repeat transmembrane neuronal 1)
- MAPT (microtubule associated protein tau)
- MBOAT7 (membrane bound acylglycerophosphatidylinositol O-acyltransferase MBOAT7)
- MKKS (MKKS centrosomal shuttling protein)
- OTX1 (orthodenticle homeobox 1)
- PPP1R9B (protein phosphatase 1 regulatory subunit 9B)
- RPS7 (ribosomal protein S7)
- SMARCAL1 (SNF2 related chromatin remodeling annealing helicase 1)
- SOX11 (SRY-box transcription factor 11)
- TMEM67 (transmembrane protein 67)
- UBE3B (ubiquitin protein ligase E3B)
- USP14 (ubiquitin specific peptidase 14)
- ZBTB18 (zinc finger and BTB domain containing 18)
- ZDHHC17 (zDHHC palmitoyltransferase 17)

Set: abnormal hippocampus size
anomaly in the size of the deep lying structure of the cerebrum involved with memory storage and spatial navigation (Mammalian Phenotype Ontology, MP_0008281)
Link: http://www.informatics.jax.org/searches/Phat.cgi?id=MP:0008281
